Organism: Homo sapiens
Source: DGIdb

Targets (4):
- AR (androgen receptor): DTC
- NR3C1 (nuclear receptor subfamily 3 group C member 1): agonist; ChEMBL, GuideToPharmacology, TTD, TdgClinicalTrial
- PLA2G4A (phospholipase A2 group IVA): TEND
- TNF (tumor necrosis factor): NCI

Compound: FLUOCINOLONE ACETONIDE
